kinase activator activity
Gallus gallus, Gene Ontology annotations

Binds to and increases the activity of a kinase, an enzyme which catalyzes of the transfer of a phosphate group, usually from ATP, to a substrate molecule.

Identifier: GO:0019209
Parent terms: is a enzyme activator activity; is a kinase regulator activity
Child terms with annotated genes: protein kinase activator activity (92)
Aspect: molecular function
Evidence codes: IBA biological aspect of ancestor; IEA electronic annotation

Genes annotated directly (2):
- BCL10 (BCL10 immune signaling adaptor): contributes to, IBA
- PCASP1 (paracaspase 1): contributes to, IEA

Genes annotated directly: enables, IEA (6):
LAMTOR3, ITSN1, EEF1A1, PIK3R1, TAB1, RAB7L1

Further genes annotated to more specific terms (91):
A0A8V0XAB0 A0A8V0XIK0 A0A8V0XW03 A0A8V0Z9W4 A0A8V0ZUU8 ABL1 AFAP1L2 AGRN ALK ALKAL2 ALS2 ANGPT4 AXIN1 CAB39 CALM1 CCDC88A CCND1 CCND3 CCNK CCNT1 CCNT2 CD24 CDK5R1 CDK5R2 CKS1B
CKS2 DAB2IP DBF4 DBF4B DELE DGKQ EGF EGFR ERBB3 ERCC6 EREG ETAA1 FAM20A FERMT2 GCN1 GHRL GPRC5A GPRC5B GPRC5C GREM1 GRM5 HBEGF IFT27 IGF2 INSR
MAP2K1 MAP3K12 MAP3K13 MAPRE3 MLST8 MNAT1 MOB1A MOB2 MOB3A MOB3B MOB3C MTCP1 NBN NCKAP1L NEK9 NGF NRG1 PAK2 PARP16 PARP6 PARP8 PDE8A PRKAG2 RAD50 RGCC
RPLP1 RPTOR SAMD15 SAV1 SPRY2 STAP1 STK11 STRADA STRADB TF TNKS1BP1 TOM1L1 TOPBP1 TPX2 WNK1 WNT11
